# cell surface receptor signaling pathway via STAT

Organism: Homo sapiens
Source: Gene Ontology annotations
Aspect: biological process
Evidence codes: IBA biological aspect of ancestor; IDA direct assay; IEA electronic annotation; IMP mutant phenotype; ISS sequence or structural similarity; TAS traceable author statement

An intracellular signal transduction process in which STAT proteins (Signal Transducers and Activators of Transcription) convey a signal to trigger a change in the activity or state of a cell. The STAT cascade begins with receptor activation followed by activation of STAT proteins by kinases. It proceeds through STA dimerization and subsequent nuclear translocation of STAT proteins, and ends with regulation of target gene expression by STAT proteins.

Genes annotated directly (26):
- CCL5 (C-C motif chemokine ligand 5): involved in, TAS (part of chemokine (C-C motif) ligand 5 signaling pathway) PMID:11278738
- CLCF1 (cardiotrophin like cytokine factor 1): involved in, IDA PMID:10966616; IDA PMID:11285233; TAS PMID:14632778; IEA
- CNTF (ciliary neurotrophic factor): involved in, IDA PMID:12643274
- CRLF1 (cytokine receptor like factor 1): involved in, IDA PMID:10966616; IEA
- CSF2 (colony stimulating factor 2): involved in, IDA (part of granulocyte-macrophage colony-stimulating factor signaling pathway) PMID:9722506
- EPO (erythropoietin): involved in, IDA (part of erythropoietin-mediated signaling pathway) PMID:9722506; IBA
- GH1 (growth hormone 1): involved in, IDA PMID:12552091
- IFNA2 (interferon alpha 2): involved in, IDA PMID:22783022
- IFNB1 (interferon beta 1): involved in, IDA (has input STAT1; part of cellular response to interferon-beta; has input STAT1; part of type I interferon-mediated signaling pathway) PMID:18035482
- IFNG (interferon gamma): involved in, IDA PMID:15604419
- IGF1 (insulin like growth factor 1): involved in, IDA (part of insulin-like growth factor receptor signaling pathway) PMID:9722506
- IL2 (interleukin 2): involved in, IDA PMID:19088061
- IL23A (interleukin 23 subunit alpha): involved in, IDA PMID:19088061
- IL23R (interleukin 23 receptor): involved in, TAS PMID:19088061
- IL3 (interleukin 3): involved in, IDA (part of interleukin-3-mediated signaling pathway) PMID:9722506
- IL6 (interleukin 6): involved in, IDA PMID:12552091; IDA PMID:12643274; IDA (regulates miRNA transcription; occurs in pulmonary artery endothelial cell) PMID:19390056; IMP (part of interleukin-6-mediated signaling pathway) PMID:31886314
- IL6R (interleukin 6 receptor): involved in, IMP PMID:12643274
- IL6ST (interleukin 6 cytokine family signal transducer): involved in, IMP PMID:14764690
- LEP (leptin): involved in, IDA (occurs in brain microvascular endothelial cell; has input STAT3; part of leptin-mediated signaling pathway) PMID:27037668
- LEPR (leptin receptor): involved in, IDA (occurs in brain microvascular endothelial cell; has input STAT3; part of leptin-mediated signaling pathway) PMID:27037668
- LIF (LIF interleukin 6 family cytokine): involved in, IDA PMID:22783022
- MT-RNR2 (mitochondrially encoded 16S RNA): acts upstream of positive effect, IDA PMID:16005025
- NRTN (neurturin): involved in, IEA
- STAT1 (signal transducer and activator of transcription 1): involved in, IDA PMID:18035482
- STAT3 (signal transducer and activator of transcription 3): involved in, IMP (has input STAT3; causally upstream of positive regulation of vascular endothelial growth factor production) PMID:25596740; ISS (part of negative regulation of neuron apoptotic process)
- THPO (thrombopoietin): involved in, IDA PMID:15337790

Further genes annotated to more specific terms (64):
CCL2, CCR2, CD40, CSF2RA, CSF2RB, CTF1, CTR9, EBI3, ERBB4, FER, FGFR3, GHR, IFNAR1, IFNAR2, IFNL1, IFNL2, IFNL3, IFNL4, IL10, IL10RA, IL10RB, IL12B, IL13, IL13RA1, IL15,
IL15RA, IL20RA, IL21, IL21R, IL26, IL27, IL27RA, IL2RA, IL2RB, IL2RG, IL31RA, IL4, IL4R, IL5, IL5RA, IL7, IL7R, JAK1, JAK2, JAK3, NMI, PIAS1, PKD1, PKD2, PTK6,
SOCS2, SOCS3, SOCS5, SOCS6, STAMBP, STAT2, STAT4, STAT5A, STAT5B, STAT6, TNF, TNFRSF1A, TSLP, TYK2

Identifier: GO:0097696
Synonyms: kinase activated-STAT cascade; kinase-STAT cascade; receptor signaling pathway via STAT; STAT signalling pathway
Parent terms: is a cell surface receptor signaling pathway
Child terms with annotated genes: cell surface receptor signaling pathway via JAK-STAT (79)
